# post-spliceosomal complex

Organism: Drosophila melanogaster
Source: Gene Ontology annotations
Aspect: cellular component
Evidence codes: IBA biological aspect of ancestor

A spliceosomal complex that is formed following the second splicing event and contains the spliced product, the excised intron, and three snRNPs, including U5.

Genes annotated directly (1):
- CG9667 (uncharacterized protein): part of, IBA

Further genes annotated to more specific terms (1):
Prp18

Identifier: GO:0071020
Parent terms: is a spliceosomal complex
Child terms with annotated genes: U2-type post-spliceosomal complex (1)
